Organism: Homo sapiens
Source: Harmonizome dataset GeneRIF Biological Term Annotations
Set type: biological term
Association: gene-biological term associations from literature-supported statements describing functions of genes
Measurement: association by literature curation

Genes (12):
ARRB1, ASPG, CDC5L, IBSP, ITGB1, NCAPG, PPP1CB, PPP2R1A, PRKCB, PRKDC, SYT6, TTK

Gene set: threonines
